Organism: Sus scrofa
Source: singleCellBase
Tissue: Lung

Markers, PMID 31840053 (24):
- CD8A (CD8 subunit alpha)
- IL18 (interleukin 18)
- C1QB (complement C1q B chain)
- CD79A (CD79a molecule)
- CD3E (CD3 epsilon subunit of T-cell receptor complex)
- CCL17 (C-C motif chemokine ligand 17)
- CD14 (CD14 molecule)
- LOC100520680 (platelet factor 4)
- CD86 (CD86 molecule)
- BANK1 (B cell scaffold protein with ankyrin repeats 1)
- MRC1 (mannose receptor C-type 1)
- EBF1 (EBF transcription factor 1)
- S100A9 (S100 calcium binding protein A9)
- CD68 (CD68 molecule)
- NAAA (N-acylethanolamine acid amidase)
- TPSB2
- CD3G (CD3 gamma subunit of T-cell receptor complex)
- NKG7 (natural killer cell granule protein 7)
- JCHAIN (joining chain of multimeric IgA and IgM)
- S100A8 (S100 calcium binding protein A8)
- MS4A1 (membrane spanning 4-domains A1)
- GATA3 (GATA binding protein 3)
- KLRD1 (killer cell lectin like receptor D1)
- IL33R (interleukin 33 receptor)

Cell type: Immune cells, Lung
Papers: Single-cell connectomic analysis of adult mammalian lungs
